Transcription factor: MEIS1 (Meis homeobox 1)
Species: Homo sapiens
Database: ChEA3 tissue library, ovary
Content: genes co-expressed with the factor in samples of this tissue

Co-expressed genes (300):
ZSCAN25, EFEMP2, NPAS3, PTPRU, ZSWIM4, RPTOR, KIF1A, ZNF568, GAS1, LRPAP1, SYS1, MCF2L, UNC5B, ANKRD20A11P, ZNF513, NOTCH3, ISLR, FNTB, PNCK, ABHD16B, IRF2BPL, LRRTM1, TSC2, VWF, EFS,
WDR6, SNED1, APCDD1, LLGL1, HSPA7, SSBP2, MX2, ABCG1, TIMM29, ACACB, ADRA2C, NTN3, MGRN1, INSR, ZIC1, SBNO2, SLC7A8, PFKL, FZD10, ZNF335, GPRC5B, ADGRL1, EMC10, SNX21, SCARF2,
ATN1, CACNA2D2, KCNT1, CLIP3, LCNL1, IDUA, SDK2, ZNF618, ARHGEF17, TRIM46, ANAPC5, CTD-2192J16.24, CDKN1C, BRD4, FAM43A, ELOA3P, SLC39A6, WDR91, SV2B, B4GALNT4, FGFRL1, PLXNB1, LRIG1, SLC12A7, MEX3A,
FOXO3B, TCEA2, AVPR2, VASN, SSPOP, NUMA1, CD40, SETD1B, TSPAN32, ZBTB45P1, ZIC4, IL4I1, POU6F2, COL6A2, PDZD4, TPI1P3, FLRT1, CCDC157, FAM181A, HS6ST1P1, P4HTM, PDGFRB, TAS1R1, ROR2, RFX1,
SPTBN2, POGZ, NFIX, VWA2, PALM3, MGAT3, LDB1, INTS1, PTPN23, DNMT3A, WDR24, FCGBP, SH3TC1, AC079112.1, DOC2B, SPSB3, H2AC18, CICP14, DTX2P1, TNRC18, TBL2, EDNRA, ARID1A, DIPK1B, COL6A1,
SLC60A1, CELSR2, WFDC2, FGD5, KCNJ12, GLIS2, CPXM1, OBSCN, ESPN, DGLUCY, ODCP, AEBP2, CACNA1B, ISM1, H4C14, CXXC5, METTL13, RNF2, AC007389.1, RPL10P5, PCDHB18P, CRIPAK, LTC4S, FXYD6, PASK,
EPS8L1, TTYH3, WNT4, TMEM39B, LMTK1, MATN4, GGT6, RIPOR3, SELENBP1, JAG2, RBM38, ZBTB42, SZT2, LIMS2, KBTBD6, RP11-603B24.2, RP11-346C16.2, MOV10, PER2, HS1BP3, ADAM8, TMEM79, DSPP, CLDN3, MRI1,
XAB2, PRIMA1, PODN, GRIK4, H4C16, TNK2, AGAP1, RBBP8NL, VWA1, RASAL1, GATD3, LCN10, TPPP, MXRA8, DNASE1, ADGRE5, TRRAP, TPSB2, NAALADL1, MEGF6, TSPAN9, NRXN2, PNMA8B, KIAA1217, LAMA5,
NOTCH1, IGF2, BMP8A, FOXK1, PCDHA12, RASSF10, LFNG, IGSF9B, EXD3, TSPEAR, SLC13A4, DNAJC5, TMEM8B, ALKBH4, CASP9, PLEKHF1, CSPG4P10, SRGAP3, ACVR1B, ELN, TGFB3, ITPKB, PTPRS, SLC45A4, PLXNA2,
SOX11, ALK, CHST1, FOXP4, CC2D1A, NECTIN4, ZMIZ1, RUNX1, SPDYE14, RC3H1, NOD2, KCNH2, MFAP4, MAFIP, SUSD2, RPL36P18, CASZ1, L34079.2, XXCOS-LUCA11.5, SEMA3F, PSD4, ABCF3, SPOPL, SEMA6C, MIB2,
LCN8, MUC5AC, PPP1R13B, GGTLC2, AP2A1, NOL4L, FZD5, MAPK8IP3, PIGL, PRDM16, C1QTNF4, CMTM5, HSPB1, WDR86, PHF2P2, CPXM2, IFT140, BCL11A, ZBTB46, RHBDF1, TLE3, CASKIN2, PGAM2, ABCA2, COL8A2,
KDM2B, MLC1, PLEKHG5, CASKIN1, LRP3, TULP4, CD248, VANGL2, ZNF703, TENM4, NYNRIN, HCFC1, UTP3, FSCN2, SYNGAP1, PKD1P1, PGGHG, CSPG4P11, MROH1, FGF17, THY1, PCDH7, GRIK5, MINDY1, OBSL1
